# bypass

Organism: Homo sapiens
Source: Harmonizome dataset GeneRIF Biological Term Annotations
Set type: biological term
Association: gene-biological term associations from literature-supported statements describing functions of genes
Measurement: association by literature curation

Genes (178):
POLL, ENO2, RARRES2, FABP3, TLR4, AHSG, NOD1, POLI, MAPK1, TAC1, CCL2, MAPK14, AKT1, TERT, IGF1, ADIPOQ, MAD2L1, POLH, GRK6, IL6, HGF, FGB, CNSN, KLKB1, HLA-DRB1,
MAD2L1BP, XPA, F7, ATRX, SFTPB, APOA4, MIR145, IL1B, NQO1, NUCB2, CRP, TNNT2, POLM, AGER, NPR3, CX3CL1, HAMP, FOXO1, TERF1, BLM, GNAS, ALB, PXN, AGT, TNNI3,
THBD, CEBPB, HSPA4, EGFR, POLN, AGTR2, FABP7, CXCL8, NFE2L2, INS, GFAP, MMP2, MIF, MMP9, ANGPT2, SELP, FAS, AQP7, SPP1, EIF4E, CCNE1, SP3, GRK2, S100B, CDK2,
TIMP2, CST3, RCHY1, PTK2, GJA1, KDM2B, S100A12, ELANE, IKBKE, GAS6, EDNRA, CIDEC, BRCA1, TCEA2, F2R, CD163, IL18, CHGB, SPRTN, GLP1R, REV3L, SERPINA3, TP53, CDKN2A, MTTP,
GTF2B, HBA1, POLDIP2, VCAM1, FCN2, LYN, GCG, PTGS2, APP, APOA1, SDC1, CDKN1B, CTF1, REV1, NTN1, NPPB, LCN2, MC4R, MDM4, C5, BIRC5, SOAT1, IL17A, ATR, CKM,
CSF3, RPA1, EDN1, POLG, ADM, CDKN1A, PCNA, TGFB1, NPPA, MDM2, SYK, ALPL, CRKL, PPARGC1A, DUSP1, IL2, RBP4, EPO, CHGA, PTX3, C3, GHSR, ST8SIA2, TWIST1, RETN,
RECQL, PF4, RAP1A, TOR2A, STARD9, POLQ, F2, SRC, C4A, FER, PROC, TNF, AGTR1, APLN, MYC, TLR2, SERPINE1, SLC2A3, F10, PAX3, NFKB1, IL4, NOS3, REN, F3,
GHRL, RPAP1, POLK
